Phenotype: abnormal mammary gland growth during lactation
Species: Mus musculus
Database: Mouse Genome Informatics, Mammalian Phenotype annotations of single-gene genotypes
Description: anomaly in the final stage of mammary growth that occurs during the start of lactation
Identifier: MP:0006270
Parent terms: is a abnormal mammary gland development

Genes whose perturbation gives this phenotype (26):
- Mrtfa (myocardin related transcription factor A): Mrtfa<tm1Eno>/Mrtfa<tm1Eno> PMID:16847332
- Neurl1a (neuralized E3 ubiquitin protein ligase 1A): Neurl1a<tm1Led>/Neurl1a<tm1Led> PMID:11585928
- Bsx (brain specific homeobox): Bsx<tm1Aoh>/Bsx<tm1Aoh> PMID:17485440; Bsx<tm2Aoh>/Bsx<tm2Aoh> PMID:17485440
- Ccnd1 (cyclin D1): Ccnd1<tm1Dsn>/Ccnd1<tm1Dsn> PMID:7557388
- Agap2 (ArfGAP with GTPase domain, ankyrin repeat and PH domain 2): Agap2<tm1.1Kye>/Agap2<tm1.1Kye> PMID:20075866
- Igfbp7 (insulin-like growth factor binding protein 7): Igfbp7<tm1.1Dds>/Igfbp7<tm1.1Dds> PMID:24505323
- Bhlha15 (basic helix-loop-helix family, member a15): Bhlha15<tm1Skz>/Bhlha15<tm1Skz> PMID:16645041
- Skil (SKI-like proto-oncogene): Skil<tm2Spw>/Skil<tm2Spw> PMID:22833129
- Esr2 (estrogen receptor 2 (beta)): Esr2<tm1Unc>/Esr2<tm1Unc> PMID:12438700
- Mfge8 (milk fat globule EGF and factor V/VIII domain containing): Mfge8<tm1Osa>/Mfge8<tm1Osa> PMID:16275924
- Stat5a (signal transducer and activator of transcription 5A): Stat5a<tm1Mam>/Stat5a<tm1Mam> PMID:9009201
- Lbh (limb-bud and heart): Lbh<tm1.2Kbri>/Lbh<tm1.2Kbri> PMID:23495064
- Csf1 (colony stimulating factor 1 (macrophage)): Csf1<op>/Csf1<op> PMID:7937762
- Oxt (oxytocin): Oxt<tm1Wsy>/Oxt<tm1Wsy> PMID:10026810
- Slc30a4 (solute carrier family 30 (zinc transporter), member 4): Slc30a4<lm>/Slc30a4<lm> PMID:619449
- Crebrf (CREB3 regulatory factor): Crebrf<Gt(YHD319)Byg>/Crebrf<Gt(YHD319)Byg> PMID:23071095
- Xdh (xanthine dehydrogenase): Xdh<tm1Mrc>/Xdh<+> PMID:12502743
- Plg (plasminogen): Plg<tm1Jld>/Plg<tm1Jld> PMID:11003846
- Oas2 (2'-5' oligoadenylate synthetase 2): Oas2<M1Apb>/Oas2<M1Apb> PMID:29117179
- Cuzd1 (CUB and zona pellucida-like domains 1): Cuzd1<tm1Bag>/Cuzd1<tm1Bag> PMID:28278176
- Rln1 (relaxin 1): Rln1<tm1Wint>/Rln1<tm1Wint> PMID:9886856
- Mirc19: Mirc19<tm1.1Kcho>/Mirc19<tm1.1Kcho> PMID:21057503
- Mybl1 (Myb proto-oncogene like 1): Mybl1<tm1Epr>/Mybl1<tm1Epr> PMID:9109487
- Slc30a2 (solute carrier family 30 (zinc transporter), member 2): Slc30a2<tm1Kgna>/Slc30a2<tm1Kgna> PMID:25851903
- Dgat1 (diacylglycerol O-acyltransferase 1): Dgat1<tm1Far>/Dgat1<tm1Far> PMID:15163627
- Erbb3 (erb-b2 receptor tyrosine kinase 3): Erbb3<tm1.1(ERBB3)Mul>/Erbb3<tm1.1(ERBB3)Mul> PMID:22665265
